DisGeNET Gene-Phenotype Associations
Organism: Homo sapiens
Source: Harmonizome
Gene-phenotype associations sourced from curated repositories, GWAS catalogues, animal models and the scientific literature

## Hyperglutaminemia
An increased concentration of glutamine in the blood. (Human Phenotype Ontology, HP_0003217)
Genes: ASL, ASS1, NAGS, OTC, SLC7A7

## Foveoschisis
Splitting of the retinal layers in the macula. (Human Phenotype Ontology, HP_0012152)
Genes: MFRP

## Osteoprotegerin Test
Genes: MAL2, SARM1, VTN

## Monochromatopsia
Genes: ATF6, CNGA3, CNGB3, GNAT2, PDE6H

## Frontoparietal Polymicrogyria
An excessive number of small gyri (convolutions) on the surface of the brain in the frontoparietal region. (Human Phenotype Ontology, HP_0007095)
Genes: ADGRG1, SRPX2, TBC1D20, TUBB2B

## Xanthine Nephrolithiasis
The presence of xanthine-containing calculi (stones) in the kidneys. (Human Phenotype Ontology, HP_0000804)
Genes: MOCS1, MOCS2, XDH

## Meckel Syndrome
An autosomal recessive disease that is characterized by renal cystic dysplasia, occipital encephalocele, polydactyly (post axial), hepatic developmental defects, and pulmonary hypoplasia caused by dysfunction of primary cilia (ciliopathy) during early embryogenesis. (Human Disease Ontology, DOID_0050778)
Genes: WDPCP

## Chronic Acidosis
Longstanding abnormal acid accumulation or depletion of base. (Human Phenotype Ontology, HP_0012468)
Genes: SLC2A2

## Atheroma
Genes: APOE, BSG, NR1H4, NR1I2, PARP1

## Fetal Descent
Genes: IMPACT

## Prominent Antitragus
Increased anterosuperior prominence of the area between the bottom of the incisura and the inner margin of the antihelix. (Human Phenotype Ontology, HP_0008593)
Genes: RAB3GAP2

## Epimacular Membrane
Genes: CALCR

## Aniseikonia
Genes: NAA15, PLXNA2

## Spasmophilia
Genes: CNNM2

## Unossified Sacrum
Genes: BMPER

## Fried Syndrome
Genes: AP1S2

## Polyminimyoclonus
Genes: SMN1, SMN2

## Methioninuria
Genes: CBS

## Acromesomelia
Small hands and feet. (Human Phenotype Ontology, HP_0003086)
Genes: GDF5, KIF15, NGLY1, NPR2, RAC1

## Osteosclerosis
A bone remodeling disease that results_in abnormal elevated bone density or mass. (Human Disease Ontology, DOID_4254)
Genes: CLCN7, PLEKHM1, SLC39A14, TCIRG1

## Hostility
Genes: MECP2

## Interhemispheric Cysts
Genes: L1CAM

## Slender Ulna
Reduction in diameter of the ??ulna. (Human Phenotype Ontology, HP_0003992)
Genes: RAB3GAP2

## Formication
Genes: INS, PMP22

## Dressing Apraxia
Genes: BCL11A, FOXP2

## Gambling
Genes: DRD3

## Prominent Umbilicus
Abnormally prominent umbilicus (belly button). (Human Phenotype Ontology, HP_0001544)
Genes: AGPAT2, BSCL2, CAVIN1

## Aphasic
Genes: LGI1

## Discomfort
Genes: EGFR, MCCC2

## Toeing-In
Genes: EBI3, CCNQ, IL18R1, PSMB8, PSMB9, RAB7A

